Organism: Drosophila melanogaster
Source: FlyEnrichr library GO Biological Process 2018
Set type: genes annotated to a Gene Ontology biological process

Genes (39):
ACOX1 Acox3 Acox57D-d Acox57D-p Adck1 Adck5 Akh AkhR Aps Atf3 bmm boss CG14717 CG17544 CG4586 CYLD dob EcR Egm ftz-f1 gig InR Itpr Lpin Myc
Npc2a ORMDL Pi3K92E Ppcs ptc Pten puml Sap-r Sik3 slif Snmp1 SREBP Sumo Tsc1

Gene set: lipid homeostasis (GO:0055088)
